Compounds and their targets, DrugCentral
Organism: Homo sapiens
Each line gives the genes, then the name.

L3MBTL1 (pIC50 4.04; unclassified) -> bifemelane
LACTB (pIC50 5.01; enzyme) -> sulbactam
LCK (pIC50 4.74; kinase); INSR (agonist; mechanism of action; kinase) -> insulin human
LEPR (agonist; mechanism of action; membrane receptor) -> metreleptin
LGALS8 (pKd 4.21; unclassified); LGALS9 (pKd 4.64; unclassified); LGALS3 (pKd 4.03; unclassified) -> lactose
LHCGR (agonist; mechanism of action; gpcr) -> choriogonadotropin alfa
LHCGR (agonist; mechanism of action; pIC50 10.9; gpcr) -> lutropin alfa
LHCGR (gpcr); GNRHR (agonist; mechanism of action; gpcr) -> goserelin
LHCGR (gpcr); GNRHR (antagonist; mechanism of action; pKi 8.8; gpcr) -> cetrorelix
LHCGR (pKd 8.569; gpcr); GNRHR (agonist; mechanism of action; pEC50 10.52; gpcr) -> buserelin
LPL (enzyme); PPARA (pEC50 4.4; nuclear hormone receptor) -> clofibric acid
LPO (pIC50 4.98; enzyme); TPO (inhibitor; mechanism of action; enzyme) -> carbimazole
MAOA (pIC50 4.86; enzyme); CYP1A1 (pKi 7.22; enzyme) -> bergapten
MAOB (enzyme); MAOA (enzyme) -> debrisoquine
MAOB (inhibitor; mechanism of action; enzyme); MAOA (inhibitor; mechanism of action; enzyme) -> isocarboxazid
MAOB (inhibitor; mechanism of action; enzyme); MAOA (inhibitor; mechanism of action; enzyme) -> pheniprazine
MAOB (inhibitor; mechanism of action; enzyme); MAOA (inhibitor; mechanism of action; enzyme) -> mebanazine
MAOB (inhibitor; mechanism of action; pIC50 5.12; enzyme); MAOA (inhibitor; mechanism of action; pIC50 5.18; enzyme) -> iproniazid
MAOB (inhibitor; mechanism of action; pKi 5.74; enzyme); MAOA (inhibitor; mechanism of action; pIC50 5.47; enzyme) -> pargyline
MAOB (pIC50 5.24; enzyme); MAOA (pIC50 5.06; enzyme) -> tedizolid phosphate
MAOB (pKi 4.5; enzyme); MAOA (pKi 5.1; enzyme); SDHA (pIC50 5.09; enzyme) -> linezolid
MAOB (pKi 4.82; enzyme); MAOA (inhibitor; mechanism of action; pKi 5.82; enzyme) -> toloxatone
MAP2K1 (inhibitor; mechanism of action; pIC50 7.9; kinase); MAP2K2 (inhibitor; mechanism of action; pIC50 7.9; kinase) -> binimetinib
MAPK14 (pIC50 5.496; kinase) -> fenbendazole
MAPK14 (pIC50 5.66; kinase); RAF1 (inhibitor; mechanism of action; pIC50 9.523; kinase); BRAF (inhibitor; mechanism of action; pIC50 9.328; kinase) -> encorafenib
MAPK9 (pIC50 4.87; kinase) -> furaltadone
MAPT (binding agent; mechanism of action; pKd 9.24; structural) -> flortaucipir F 18
MAPT (pKi 7.16; structural) -> tolonium
MC2R (agonist; mechanism of action; pKi 8.009; gpcr) -> seractide
MC4R (pEC50 9.19; gpcr); MC2R (agonist; mechanism of action; pKi 8.268; gpcr) -> tetracosactide
MET (inhibitor; mechanism of action; pIC50 9.88; kinase) -> capmatinib
METAP2 (pIC50 4.46; enzyme); METAP1 (pIC50 4.37; enzyme) -> dioxyline
METAP2 (pIC50 5.9; enzyme); METAP1 (pIC50 4.89; enzyme) -> cloxiquine
METAP2 (pIC50 9.2; enzyme) -> fumagillin
MGAM (pIC50 5.89; enzyme); GAA (inhibitor; mechanism of action; pIC50 7.15; enzyme) -> voglibose
MIF (pIC50 5.17; unclassified) -> iguratimod
MLNR (agonist; pIC50 6.2; gpcr) -> roxithromycin
MME (inhibitor; mechanism of action; enzyme) -> sacubitril
MMP9 (pIC50 4.46; enzyme); VIPR1 (pIC50 4.47; gpcr) -> cefotiam
MMP9 (pIC50 4; enzyme); MMP1 (pIC50 4.51; enzyme) -> aminoquinuride
